Organism: Homo sapiens
Source: MSigDB 2026.2.Hs, GO biological process

Members (19):
- GSK3B (glycogen synthase kinase 3 beta)
- RBM22 (RNA binding motif protein 22)
- RAPGEF3 (Rap guanine nucleotide exchange factor 3)
- MDM2 (MDM2 proto-oncogene)
- XPO4 (exportin 4)
- PRP4K (pre-mRNA processing factor kinase PRP4K)
- ANP32B (acidic nuclear phosphoprotein 32 family member B)
- MLLT6 (MLLT6, PHD finger containing)
- BAG3 (BAG cochaperone 3)
- SIRT6 (sirtuin 6)
- CAMK1 (calcium/calmodulin dependent protein kinase I)
- IL1B (interleukin 1 beta)
- GAS6 (growth arrest specific 6)
- LINC01134 (long independently transcribed non-coding RNA 1134)
- YWHAE (tyrosine 3-monooxygenase/tryptophan 5-monooxygenase activation protein epsilon)
- PRKD1 (protein kinase D1)
- EMD (emerin)
- SFN (stratifin)
- TPR (translocated promoter region, nuclear basket protein)

Gene list: GOBP_POSITIVE_REGULATION_OF_PROTEIN_EXPORT_FROM_NUCLEUS
positive regulation of protein export from nucleus
Exact source: GO:0046827
